Organism: Homo sapiens
Source: Enrichr library PhenGenI Association 2021
Set type: genes mapped to variants associated with a trait
Resource: https://www.ncbi.nlm.nih.gov/gap/phegeni

Genes (17):
BTF3P7, CCNG1, COL15A1, DPP10, GALNT12, GRIA1, HCN1, HSPH1, LINC00583, LINC01121, LINC01235, LINC02145, LOC101928923, LY86, MED10, MRPL57P6, WDR95P

Set: Microsatellite Instability
